neurodevelopmental disorder with speech delay and behavioral abnormalities
Mus musculus, Alliance of Genome Resources disease annotations

An autosomal dominant intellectual developmental disorder characterized by delayed motor, speech, and/or cognitive development beginning in infancy or early childhood and behavioral abnormalities that has material basis in heterozygous mutation in the UBR5 gene on chromosome 8q22.

Identifier: DOID:0070710
Synonyms: NEDSBH
Parent terms: is a autosomal dominant intellectual developmental disorder
Evidence codes: IEA electronic annotation

Associated genes (1):
- Ubr5 (ubiquitin protein ligase E3 component n-recognin 5): implicated via orthology, IEA based on UBR5 (Hsa)
